# Epileptic Syndromes

Organism: Homo sapiens
Source: DisGeNET, all sources
Class: Disease or Syndrome

Score 0.1 to 0.3 (1):
- SCN1A (sodium voltage-gated channel alpha subunit 1)

Score below 0.1, mostly text-mined (45):
- SCN2A (sodium voltage-gated channel alpha subunit 2)
- GABRG2 (gamma-aminobutyric acid type A receptor subunit gamma2)
- PCDH19 (protocadherin 19)
- GRIN2A (glutamate ionotropic receptor NMDA type subunit 2A)
- LGI1 (leucine rich glioma inactivated 1)
- SCN8A (sodium voltage-gated channel alpha subunit 8)
- STXBP1 (syntaxin binding protein 1)
- BFIS1 (benign familial infantile convulsions)
- CHRNA4 (cholinergic receptor nicotinic alpha 4 subunit)
- GABRA1 (gamma-aminobutyric acid type A receptor subunit alpha1)
- GABRB3 (gamma-aminobutyric acid type A receptor subunit beta3)
- GABRD (gamma-aminobutyric acid type A receptor subunit delta)
- KCNQ2 (potassium voltage-gated channel subfamily Q member 2)
- POLG (DNA polymerase gamma, catalytic subunit)
- SCN1B (sodium voltage-gated channel beta subunit 1)
- CNTNAP2 (contactin associated protein 2)
- TBC1D24 (TBC1 domain family member 24)
- STX1B (syntaxin 1B)
- ECT (centralopathic epilepsy)
- AQP4 (aquaporin 4)
- BDNF (brain derived neurotrophic factor)
- CDK9 (cyclin dependent kinase 9)
- CISH (cytokine inducible SH2 containing protein)
- F5 (coagulation factor V)
- KCNQ3 (potassium voltage-gated channel subfamily Q member 3)
- MAP6 (microtubule associated protein 6)
- MMP9 (matrix metallopeptidase 9)
- ABCB1 (ATP binding cassette subfamily B member 1)
- PRNP (prion protein (Kanno blood group))
- PSEN1 (presenilin 1)
- SCN3A (sodium voltage-gated channel alpha subunit 3)
- SLC2A1 (solute carrier family 2 member 1)
- CACNA1H (calcium voltage-gated channel subunit alpha1 H)
- MVP (major vault protein)
- PLCB1 (phospholipase C beta 1)
- PART1 (prostate androgen-regulated transcript 1)
- EJM2 (epilepsy, juvenile myoclonic 2)
- SAMD12 (sterile alpha motif domain containing 12)
- ADAM22 (ADAM metallopeptidase domain 22)
- SLC12A5 (solute carrier family 12 member 5)
- LRRC4 (leucine rich repeat containing 4)
- STRADA (STE20 related adaptor alpha)
- PRRT2 (proline rich transmembrane protein 2)
- EFHC1 (EF-hand domain containing 1)
- C1orf52 (chromosome 1 open reading frame 52)

UMLS: C4505072
